Cleft hand absent tibia
Homo sapiens, Enrichr library Rare Diseases AutoRIF Gene Lists

Set type: genes associated with a disease
Resource: https://amp.pharm.mssm.edu/geneshot/

Genes (10):
BHLHA9, EBF1, BMPER, SRC, DLX5, AMN, LHX1, MSX1, LRRTM1, ABR
